Organism: Homo sapiens
Source: Harmonizome dataset HMDB Metabolites of Enzymes
Set type: metabolite
Association: protein-metabolite associations by manual literature curation
Measurement: association by literature curation

Genes (80):
ATP8A2, ATP10D, PTDSS2, PLCXD1, PIGO, PLTP, PITPNC1, PLCB2, PITPNM3, PLCB3, PIGM, PIGV, PISD, ACAP1, ATP8B1, PIGX, PIGZ, ATP8B4, PLCB4, PLSCR5, PLCG1, PLCD3, PTEN, PLSCR4, ASAP1,
PLCG2, ATP10A, PLCXD2, PIGQ, ATP10B, PIGS, ATP8B2, PITPNM2, PITPNM1, PIP4P1, PLCZ1, PIK3CB, PIGU, ATP8B3, PITPNA, PIK3CD, PIK3CA, PLCD4, PLEKHA8, CAVIN2, PIGT, PIGC, PIGF, PREX1, PIGB,
PLCH1, PLCH2, PLCXD3, PLCD1, PITPNB, PLSCR3, PIGG, INPP5D, PTDSS1, PLA1A, ATP9A, ATP11B, PIGN, PLSCR1, ATP11C, PLSCR2, PIK3C3, PIK3CG, INPPL1, PIGY, PIGW, ATP11A, PIGH, PIP4P2, TPTE2,
PIGL, ATP8A1, PLCB1, PIGA, PLCE1

Gene set: PIP2(18:0/18:2(9Z,12Z))
Link: http://www.hmdb.ca/metabolites/HMDB10064
